cyanosis, transient neonatal
Homo sapiens, GenCC gene-disease validity submissions

Identifier: MONDO:0013511

Genes (1):
- HBG2 (hemoglobin subunit gamma 2): limited (unknown, Labcorp Genetics (formerly Invitae)) PMID:22935660 PMID:23460588; strong (autosomal dominant, PanelApp Australia) PMID:26500940
